mucosal immune response
Homo sapiens, miEAA, miRPathDB GO Biological process mature

microRNAs (2):
hsa-miR-138-5p hsa-miR-31-5p
